UBR4
Homo sapiens, Enrichr library Enrichr Submissions TF-Gene Coocurrence

Set type: genes that most often occur with a transcription factor in gene lists submitted by users
Resource: http://amp.pharm.mssm.edu/Enrichr

Genes (299):
AAK1, AARS1, ABCA1, ACLY, ACTB, ACTG1, ACTN1, ACTN4, ADAR, AFDN, AFF4, AGO2, AGRN, AHNAK, AKAP12, AKAP13, ALDOA, ANK3, ANKRD11, ANKRD17, ANXA2, APP, ARHGEF2, ARID1A, ASH1L,
ATP1A1, ATP2A2, ATP2B4, ATP5F1A, ATP5F1B, ATXN2, ATXN2L, AURKB, BAG6, BAZ2A, BCLAF1, BHLHE40, BIRC6, BPTF, BRD2, BRD4, CAD, CANX, CAPZB, CD44, CDKN1A, CELSR1, CFL1, CHD4, CHD6,
CHD7, CIC, CLIC4, CLTC, CNOT1, COPA, CREBBP, CSDE1, CTDSP2, CTNNA1, CTNNB1, DDB1, DDOST, DDR2, DDX17, DDX3X, DDX5, DHX15, DHX9, DNAJA1, DNMT1, DNPEP, DPYSL2, DST, DYNC1H1,
EEF1A1, EEF2, EGR1, EIF1, EIF3A, EIF3B, EIF4A2, EIF4B, EIF4G1, EIF4G2, EIF4G3, EIF5, ENO1, EP300, EP400, EPRS1, EZR, FASN, FAT1, FLNA, FLNB, FN1, FRYL, FSCN1, FTH1,
GAPDH, GCN1, GNAS, GNB1, GOLGB1, GPI, GSE1, GTF3C1, HCFC1, HDLBP, HECTD1, HERC1, HERC2, HHAT, HIPK2, HNRNPA2B1, HNRNPD, HNRNPH1, HNRNPK, HNRNPM, HNRNPU, HOOK1, HOOK2, HSP90AA1, HSP90AB1,
HSP90B1, HSPA4, HSPA5, HSPA8, HSPA9, HSPB1, HSPD1, HSPG2, HSPH1, HTT, HUWE1, IARS1, IGF1R, IGF2R, ILF3, IQGAP1, IRS2, ITM2C, ITPR3, JAK1, JMJD1C, JUN, KHSRP, KIDINS220, KIF1B,
KMT2A, KMT2B, KMT2C, KMT2D, KPNB1, LAMA5, LAMC1, LARP1, LDHA, LMNA, LPP, LRIG1, LRP1, LRRFIP1, MACF1, MAP1B, MAP4, MAP4K4, MATR3, MDN1, MED13L, MKI67, MPRIP, MRPS12, MRPS7,
MTOR, MYCBP2, MYH10, MYH9, MYO18A, MYO9B, NAP1L1, NAV1, NAV2, NCOA3, NCOR1, NCOR2, NF1, NIPBL, NOTCH1, NOTCH2, NPM1, NUCLEOLIN, NUMA1, OGT, P4HB, PABPC1, PCBP2, PCM1, PDE4DIP,
PDPK1, PFKP, PGK1, PITRM1, PKM, PKN1, PLEC, PLXNB2, POLR1G, POLR2A, PRKCSH, PRKDC, PRNP, PRPF8, PRRC2A, PRRC2B, PRRC2C, PSAP, PSMD1, PSMD2, PTBP1, PTPRF, PUM1, PXDN, RACK1,
RANBP2, RBM39, RCC2, RERE, RNF213, ROCK2, RPLP0, RRBP1, RTN4, SEC16A, SEC31A, SERBP1, SF3B1, SFPQ, SLC38A2, SLC3A2, SMARCA4, SMG1, SND1, SNRNP200, SON, SPAG9, SPEN, SPTAN1, SPTBN1,
SQSTM1, SRCAP, SRRM1, SRRM2, STAT1, STAT3, STIP1, SVIL, SYNE1, SYNE2, TFRC, THRAP3, TJP1, TLN1, TNPO1, TNRC6B, TNS1, TNS3, TPR, TRAF3, TRIM28, TRIO, TRIP12, TRRAP, TUBB,
TXNIP, UBA1, UBAP2L, UBC, UBR5, USP24, USP34, USP9X, UTRN, VCL, VCP, VIM, VPS13C, VPS13D, WDFY3, WDR1, WNK1, YBX1, YWHAE, YWHAG, YWHAZ, ZFHX3, ZFP36L1, ZMIZ1
